Gene list: PMC10744281__F4
Species: Homo sapiens
Database: Harmonizome dataset PFOCR Pathway Figure Associations 2024
Description: Autophagy by glycolysis, lipid metabolism, and glutamine in glioma (Pathway Figure Optical Character Recognition, )
Study: PMC10744281
Link: https://pfocr.wikipathways.org/figures/PMC10744281__F4.html
Set type: pathway
Association: protein-pathway associations extracted from figures in published literature
Measurement: association by literature curation

Genes (23):
- AKT1S1 (AKT1 substrate 1)
- ATG10 (autophagy related 10)
- ATG7 (autophagy related 7)
- BCL2 (BCL2 apoptosis regulator)
- BNIP3 (BCL2 interacting protein 3)
- EGF (epidermal growth factor)
- FASN (fatty acid synthase)
- GLS (glutaminase)
- HIF1A (hypoxia inducible factor 1 subunit alpha)
- HK2 (hexokinase 2)
- HMGCR (3-hydroxy-3-methylglutaryl-CoA reductase)
- LDHA (lactate dehydrogenase A)
- MTOR (mechanistic target of rapamycin kinase)
- PFKFB3 (6-phosphofructo-2-kinase/fructose-2,6-biphosphatase 3)
- PGK1 (phosphoglycerate kinase 1)
- RHEB (Ras homolog, mTORC1 binding)
- SIRT1 (sirtuin 1)
- SPHK1 (sphingosine kinase 1)
- TFEB (transcription factor EB)
- TSC1 (TSC complex subunit 1)
- TSC2 (TSC complex subunit 2)
- ULK1 (unc-51 like autophagy activating kinase 1)
- ULK2 (unc-51 like autophagy activating kinase 2)
